Phenotype: Hypercystinemia
Species: Homo sapiens
Database: Human Phenotype Ontology gene annotations
Description: The concentration of cystine in the blood circulation is above the upper limit of normal.
Identifier: HP:0500151
Synonyms: Elevated cystine concentration; Elevated cystine level; Elevated cystine level in blood; High blood cystine levels; Increased blood cystine concentration; Increased cystine concentration
Parent terms: is a Abnormal circulating cysteine concentration

Genes with this phenotype in their diseases (1):
- AASS (aminoadipate-semialdehyde synthase): Saccharopinuria (ORPHA:3124, occasional)
